neuronal ceroid lipofuscinosis 11
Caenorhabditis elegans, Alliance of Genome Resources disease annotations

A neuronal ceroid lipofuscinosis that is characterized by autosomal recessive inheritance with rapidly progressive visual loss due to retinal dystrophy, seizures, cerebellar ataxia, and cerebellar atrophy and has material basis in homozygous mutation in the GRN gene on chromosome 17q.

Identifier: DOID:0110732
Synonyms: CLN11
Parent terms: is a autosomal recessive disease; is a neuronal ceroid lipofuscinosis
Evidence codes: IEA electronic annotation

Associated genes (1):
- pgrn-1 (Granulins domain-containing protein): implicated via orthology, IEA based on GRN (Hsa)
